Organism: Danio rerio
Source: Gene Ontology annotations
Aspect: biological process
Evidence codes: IMP mutant phenotype

Genes annotated directly (2):
- ttc28 (tetratricopeptide repeat domain 28): acts upstream of or within, IMP PMID:29738714
- dchs1b (dachsous cadherin-related 1b): acts upstream of or within, IMP PMID:29738714

Further genes annotated to more specific terms (18):
- cep192 (centrosomal protein 192)
- ckap5 (cytoskeleton associated protein 5)
- clasp2 (cytoplasmic linker associated protein 2)
- haus2 (HAUS augmin like complex subunit 2)
- katnb1 (katanin regulatory subunit B1)
- kif2c (kinesin family member 2C)
- mzt1 (mitotic spindle organizing protein 1)
- nckap5l (NCK-associated protein 5-like)
- ndel1a (nudE neurodevelopment protein 1-like 1a)
- ndel1b (nudE neurodevelopment protein 1-like 1b)
- slain2 (SLAIN family member 2)
- stmn2a (stathmin 2a)
- stmn3 (stathmin-like 3)
- stmnd1 (stathmin domain containing 1)
- tppp2 (tubulin polymerization-promoting protein family member 2)
- tppp3 (tubulin polymerization-promoting protein family member 3)
- tubgcp3 (tubulin gamma complex component 3)
- zgc:66447 (zgc:66447)

GO term: microtubule polymerization or depolymerization
Assembly or disassembly of microtubules by the addition or removal of tubulin heterodimers from a microtubule.
Identifier: GO:0031109
Synonyms: microtubule dynamics
Parent terms: is a microtubule cytoskeleton organization
Child terms with annotated genes: microtubule depolymerization (6); microtubule polymerization (12)
